# maturation of 5.8S rRNA from tricistronic rRNA transcript (SSU-rRNA, 5.8S rRNA, LSU-rRNA)

Organism: Schizosaccharomyces pombe
Source: Gene Ontology annotations
Aspect: biological process
Evidence codes: IBA biological aspect of ancestor; IEA electronic annotation; ISO sequence orthology

Any process involved in the maturation of an rRNA molecule originally produced as part of a tricistronic rRNA transcript that contained the Small SubUnit (SSU) rRNA, the 5.8S rRNA, and the Large SubUnit (LSU) rRNA, in that order, from 5' to 3' along the primary transcript.

Genes annotated directly (4):
- erb1 (WD repeat/BOP1NT protein): involved in, IEA
- ytm1 (ribosome biogenesis protein Ytm1): involved in, IEA
- rpf1 (Brix domain-containing protein Rpf1): involved in, ISO; IBA
- ppp1 (pescadillo-family ribosome biogenesis protein): involved in, IEA

Genes annotated directly: involved in, IBA (5):
nsa2, rmp1, rrp15, spb1, urb1

Further genes annotated to more specific terms (40):
- csl4 (exosome subunit Csl4)
- cti1 (Cut3-interacting exosome subunit Cti1)
- dhp1 (5'-3' exoribonuclease Dhp1)
- din1 (RNA NAD-cap (NAD-forming) hydrolase/RNA pyrophosphohydrolase Din1)
- dis3 (3'-5' exoribonuclease subunit Dis3)
- enp1 (bystin family U3 and U14 snoRNA associated protein)
- eri1 (double-strand siRNA ribonuclease Eri1)
- esf2 (U3 snoRNP-associated protein Esf2)
- grc3 (polynucleotide kinase Grc3)
- kri1 (krr family protein)
- las1 (rixosome complex/ Las1 complex endonuclease Las1)
- mtr3 (exosome complex component mtr3)
- nop9 (RNA-binding protein Nop9)
- pop100 (Rnase P/MRP subunit)
- pop23 (Rnase P/MRP subunit)
- pop4 (Rnase P/MRP subunit)
- pop5 (Rnase P/MRP subunit Pop5)
- pop7 (Rnase P/MRP subunit Pop7)
- pop8 (RNase P and RNase MRP subunit Pop8)
- rcl1 (rRNA processing protein)
- rex1 (3'-5'- exoribonuclease Rex1)
- rex3 (exonuclease Rex3)
- rpl3702 (60S ribosomal protein eL37)
- rpl3703 (60S ribosomal protein eL37)
- rpl701 (RNase MRP subunit, ribosomal protein L7-like Rpl701)
- rpp1 (RNA-binding RNA processing protein Rpp1)
- rpp21 (RNase MRP subunit)
- rpp40 (Rnase P subunit)
- rps21 (40S ribosomal protein S21)
- rrp4 (exosome subunit Rrp4)
- rrp40 (exosome subunit Rrp40)
- rrp41 (exosome 3'-5' phosphorolytic exoribonuclease Rrp41)
- rrp42 (exosome subunit Rrp42)
- rrp43 (exosome subunit Rrp43)
- rrp45 (exosome subunit Rrp45)
- rrp46 (exosome subunit Rrp46)
- rrp6 (exosome 3'-5' exoribonuclease subunit Rrp6)
- rrp9 (U3 snoRNP-associated protein Rrp9)
- rrs1 (ribosome biogenesis protein Rrs1)
- utp24 (rRNA endonuclease Utp24)

Identifier: GO:0000466
Parent terms: is a maturation of 5.8S rRNA
Child terms with annotated genes: endonucleolytic cleavage in ITS1 to separate SSU-rRNA from 5.8S rRNA and LSU-rRNA from tricistronic rRNA transcript (SSU-rRNA, 5.8S rRNA, LSU-rRNA) (20); cleavage in ITS2 between 5.8S rRNA and LSU-rRNA of tricistronic rRNA transcript (SSU-rRNA, 5.8S rRNA, LSU-rRNA) (6); exonucleolytic trimming to generate mature 5'-end of 5.8S rRNA from tricistronic rRNA transcript (SSU-rRNA, 5.8S rRNA, LSU-rRNA) (1); exonucleolytic trimming to generate mature 3'-end of 5.8S rRNA from tricistronic rRNA transcript (SSU-rRNA, 5.8S rRNA, LSU-rRNA) (15)
